hsa-let-7e-5p (part 2 of 3)
Homo sapiens, DIANA-TarBase v9

Targets supported by HITS-CLIP, continued:
EFL1 RPUSD1 FGF11 C1QA ENSG00000289694 GDF10 CACNA1B SLC67A1 ACTN2 PIP5K1B TRERF1 SNTA1 MSRA ZDHHC8 AQP4 TIMM9 ITGA9 ENSG00000285854 FER1L6 NDUFC2 SNCAIP DLK2 UGT8 SLC38A3 ADAMTS2
PODN CEP78 CPQ SUFU CAMLG KCNA3 MMP2 NPPB TOR4A SELENOK ANAPC4 MAF IFT81 ENAM CHSY3 TUBD1 MRPL17 TANC1 REEP1 TBC1D30 LANCL3 NRXN2 PGP PITPNA SCARA5
FEZ1 SCNM1 LRRN3 COL8A1 GCC2 DSCAML1 ZBED1 PPIP5K2 ENSG00000286185 ARHGAP10 AK5 APLP1 PLIN3 NFX1 RTF2 NCAM2 ENSG00000284989 ZNF32 TANGO6 RNF103-CHMP3 DNM1 KCTD15 NFASC MICALL1 EMC3
KIAA1586 ANGEL2 OR10H2 BNC1 CPLX2 GABRB3 METTL23 DCUN1D1 HPS5 PTPRN ACBD6 FLYWCH1 WNT5A ARPC5 BCAS1 ANKRD34A CBLB VTI1A RFC4 ZNF202 PDGFRB MAPRE1 KRT5 USP20 CXCL5
CHL1 CPEB4 FMO5 ITPK1 PRKAB2 MAB21L3 SLC38A8 ELF2 TCEA1 PHF24 CPSF3 GBP4 HLF SEC22B SCN4B FAM114A2 ELFN1 MDGA1 TET1 ARPC4-TTLL3 ZNF891 ZNF76 TRUB1 HDHD3 PDE2A
ST8SIA4 DENND10 VWF FBXW4 ATP8B4 HPS1 STK38 MSS51 NHEJ1 DEPDC5 SH3PXD2B RIOK2 XKRX GRIA3 DLGAP3 FAR2 ABCB1 KCTD16 FBXL4 POTEM CHI3L2 SPECC1 FBXL14 PATJ NFATC4
CISD1 ACTC1 PMS1 PRDM8 CAMK1 GNA15 NPRL3 TUBB3 SLC9A3 ENSG00000173366 GRB7 ARHGEF15 FGB SHB B3GAT1 GIMAP4 MTMR10 CDYL2 PCSK2 STK38L ABHD6 GJB6 ENSG00000289653 FAM221A GSAP
THSD8 SLC16A12 UBXN2B MTPN SLCO4C1 RPS19BP1 CEP15 SLC25A6 TROAP COA1 KLHDC7A FBXL20 KALRN CELF6 TGIF1 TXNDC16 TM2D2 RUNDC3B HBA2 FAM13C STAMBPL1 GALNT16 DKK1 SHISAL1 KLHL22
POLR3K MEDAG PSMD6 VTI1B NT5E UGDH KIF1A MIPEP USP32 ZRANB1 MSH5-SAPCD1 TWSG1 XIRP2 PCDH18 SKIC8 KCNC3 OLFM2 RAB3GAP1 PTPRZ1 HSPA2 PARG REPS2 CWC22 GALNT7 CRYAB
IMP3 STK36 ELAVL4 PDPK1 SLC27A1 VPS35L SNED1 FAM241B GPRIN1 ESRRA DNAJC1 ALG2 TMC7 BMPER TYROBP SLC35D2-HSD17B3 EPHX1 CPA3 KIAA1755 KAT2B NR0B1 ENSG00000289517 PCDHGA1 RBM5 CMKLR2
ZNF511-PRAP1 ST13 NBAS FSIP1 ZNRD2 RHBDL1 ADPRHL1 EHHADH ENSG00000249141 TMEM198 TMEM35B CHORDC1 HMMR DRAP1 SCYL2 BGN TFB1M RDH14 EPHB1 MYBPC3 DNAJC6 KLF9 SCN3A LRFN1 TMSB10
VWA2 YME1L1 OSBPL6 XBP1 BCL6 DPYSL3 PPAT ZNF480 PTPN5 H1-2 CRYM VAMP4 CDK5RAP1 ACP5 MRPL10 TMEM255A IMPDH1 PAWR ENSG00000228144 PLEKHO2 SERPINB1 ARL15 GPAA1 ENSG00000285708 PCYOX1L
ARMCX6 MYO5C PTPN4 ZNF154 BRME1 AGO4 ADAMTS7 DNAH11 MUC20 COG3 AUTS2 ZNF610 HAPLN1 FOXG1 DENND2C PLXDC2 OR6B3 ADAMTS16 MMRN1 ASCC1 POMP SPRY2 ENSG00000286165 CASP2 SPTSSA
PCDHGA11 ALG6 CEP126 SEPTIN10 JPT2 PDF ZC3HC1 CRABP2 SELENOH PERM1 TRIM59-IFT80 MTERF3 CCNC B3GALNT1 ST7L NEK6 ANAPC7 TDRKH UBFD1 ENSG00000268790 NUP107 PTPRD PPOX S100A8 REEP5
TUBB6 PKNOX2 FLT3LG TMEM59L GYG2 PCDHGA7 TAGAP CASD1 KCNQ5 P3H2 HTR1A ANKRD28 UBL3 ZNF407 LYAR VPS33B CPNE4 MRPL22 ZBTB9 TOPORS A1CF EFCAB12 HSD17B13 SRPK2 IRX3
ZC3H6 WBP1 TMEM140 F2RL2 SHC3 ADCY5 GOLPH3L SEPTIN7 HS1BP3 CYSLTR1 PDE7B RADX CYP46A1 TLK1 SLC6A14 CYP2C8 MEA1 CRYZL1 TMEM268 CDC14A ENPP1 HSPBP1 PRKCD ILDR2 DDX50
TENT4B CEP112 FBXO11 IFT25 HHIP LRRC39 WDR17 SUPT3H ASXL3 RYR1 PTPRE SLC35A5 RCOR1 ENSG00000269711 MASP1 BRINP3 USP49 UBE2E2 AVPI1 ENSG00000290315 IGSF10 C14orf132 APLNR EXTL1 SLC22A17
CRTAC1 PPP1R21 GGT7 WDR7 GFAP RIOX2 LRP3 RAN WDR76 TCP11L2 TRPM3 ARHGEF10L ENSG00000284776 ZNF547 ZNF841 ADGRL4 SNX21 LBX1 MAP4K4 MAST1 TPMT UNK PSEN2 NADSYN1 CHST2
EPB41L2 VDAC2 ATP11B MPLKIP TLR4 KRT18 STAU2 WNK3 ZRANB3 ERCC1 PTPRB NTRK2 NTN4 G6PC2 MTG1 PREX1 ZNF34 BEST1 TRMT2A NOMO1 CTTNBP2NL C1QTNF3-AMACR PCGF5 CCDC22 TCAF1
P2RY2 HRH2 SMARCAL1 RAD51B PPP1R16B PCDHA13 USP48 ACVR1 HPCA GUCD1 ARHGDIG C3orf70 HMOX2 ENSG00000260729 LAMTOR3 PI15 CPNE6 VSIR ADAMTS9 PAXBP1 NR2C1 IPCEF1 ZNF737 ZNF280D FOXRED1
MYO7A SENP8 MKNK1 DGKI PPP1R3B SAR1A NIT2 FAIM2 BLMH ASB3 MBOAT2 KDM1A GTF3C3 CEP97 CARTPT LY75 FKBP1B HNRNPR ENSG00000258728 DLST SLF1 TTPAL CDH11 COL9A3 KLHDC7B
OBSL1 SLC1A4 CAND2 ADGRG2 KCNA1 MVB12B TGIF2-RAB5IF RBP4 DNAJC18 MRPL55 KRT13 PYGL TRIM63 PCDHGC3 CYP4V2 RBX1 PITPNB AKAP5 ATG9B ARHGAP42 SLIT1 ENSG00000281938 ACY1 IDH3G UXS1
BTBD2 H2AC15 TOGARAM1 GFRA1 DCAF17 OR3A2 ABCB7 CCDC50 SLFNL1 GORASP1 PRMT9 ZKSCAN3 CAMK2G ZDHHC2 SLC2A14 TRPM4 TAF1 CPN2 ZBTB7C PYGO1 ITGA1 QPRT ZNF497 SRI NUP210L
ATG2B SCRN3 FBXL7 SELENOP GPN3 PTPN13 PLCXD3 PNPLA3 CTRC MCM9 CDC37L1 FHIP1A TMEM65 DHRS2 OSMR GAS7 TTLL7 PAK3 FZD6 MYPN OIP5 HDAC1 TP53BP1 KBTBD3 NRN1
RBM7 SORBS2 MRPS18B SCRT2 DENND6A RPL7L1 MROH1 BRIX1 ATP6V0B SLC36A1 ENSG00000285991 MRS2 SV2A PSMC4 FAM149A AFG3L2 AGK AKR1C1 LANCL1 WWC2 AC079447.1 ZNF436 CD200 ICA1 ARHGEF19
IFT56 NHSL2 MORN4 PTGIR PSMC3IP DDX39B DCAF4 ARPP21 NLGN3 ZNF670 ENSG00000254536 GRIN1 LRGUK IGF1 SERTAD3 DCDC2 SLC35A3 SLC46A3 DAGLB ZNF10 SOD2 KIF16B NECTIN3 HNRNPUL2 MTSS1
UBALD1 KLHL38 RSRC2 COMMD7 EIF3K SLC5A5 CDHR1 COL5A1 OAT THNSL1 GPALPP1 DDX19B H3Y1 NDUFB5 ARRDC2 CDC45 TMEM116 PSMB6 GCNT2 MBNL1 SYCN SLC17A4 ERMN GNG3 NIPSNAP3A
MMS19 PTX3 LAD1 NCOA4 PTPRR PTCHD4 FKBP15 RCCD1 IGF2 CASQ2 PYURF ITFG2 ADGRD1 TYW1 HOOK3 PURG ZFYVE1 PLXNB3 RAP2A SLC2A3 ENSG00000268193 HES1 EIF3F GARRE1 BRIP1
PCMT1 POLG2 ZNF568 HSPE1-MOB4

Targets supported by HITS-CLIP, Luciferase Reporter Assay (1):
MYCN

Targets supported by HITS-CLIP, Luciferase Reporter Assay, PAR-CLIP (1):
AURKB

Targets supported by HITS-CLIP, Luciferase Reporter Assay, PAR-CLIP, qCLASH (1):
SMC1A

Targets supported by HITS-CLIP, PAR-CLIP (4389):
AAAS, AAK1, AAR2, AARS1, AASDHPPT, ABCA1, ABCA2, ABCA3, ABCB8, ABCB9, ABCC1, ABCC10, ABCC5, ABCD4, ABCF1, ABCF2, ABCG4, ABHD13, ABHD14A, ABHD14A-ACY1, ABHD14B, ABHD17C, ABHD2, ABHD4, ABI1,
ABI2, ABL1, ABL2, ABLIM1, ABR, ABRAXAS1, ABRAXAS2, ABTB1, ACACA, ACAP3, ACD, ACE, ACER2, ACER3, ACIN1, ACKR3, ACLY, ACO1, ACO2, ACOT8, ACP1, ACSL3, ACSL4, ACSL5, ACTA1,
ACTB, ACTG1, ACTL6A, ACTN4, ACTR1A, ACTR1B, ACTR2, ACTR3, ACTR5, ACVR1B, ACVR1C, ACVR2A, ACVR2B, ADAM10, ADAM11, ADAM17, ADAM8, ADAM9, ADAMTS1, ADAR, ADARB1, ADARB2, ADAT1, ADCK1, ADCY1,
ADCY6, ADCY9, ADD1, ADD2, ADD3, ADGRA2, ADGRB2, ADGRF1, ADGRG1, ADGRG6, ADGRL1, ADGRL2, ADGRV1, ADIPOR1, ADIPOR2, ADISSP, ADK, ADNP, ADNP2, ADO, ADORA1, ADORA2B, ADRB1, ADRB2, ADRM1,
ADSL, AEN, AFAP1, AFF1, AFF4, AFTPH, AGAP1, AGFG1, AGPAT1, AGPAT3, AGTPBP1, AHCTF1, AHCY, AHCYL2, AHDC1, AHNAK2, AHSA1, AIF1L, AIFM1, AIG1, AIMP1, AIP, AJM1, AKAP1, AKAP10,
AKAP11, AKAP12, AKAP13, AKAP8, AKAP9, AKIRIN1, AKIRIN2, AKNA, AKT1, AKT1S1, AKT2, AKT3, ALAD, ALAS1, ALCAM, ALDH18A1, ALDH1A3, ALDH9A1, ALDOC, ALG10B, ALG12, ALG5, ALKBH5, ALMS1, ALOX5AP,
ALPK3, AMBRA1, AMD1, AMDHD2, AMER1, AMFR, AMIGO1, AMMECR1L, AMPD2, AMZ2, ANAPC1, ANAPC13, ANAPC16, ANGEL1, ANKFY1, ANKH, ANKHD1, ANKHD1-EIF4EBP3, ANKIB1, ANKLE2, ANKRD10, ANKRD11, ANKRD12, ANKRD13A, ANKRD17,
ANKRD42, ANKRD46, ANKRD49, ANKRD50, ANKRD9, ANKS1A, ANKZF1, ANLN, ANO1, ANO8, ANP32A, ANP32B, ANP32E, ANPEP, ANTXR1, ANXA1, ANXA11, ANXA5, ANXA7, AP1B1, AP1G1, AP1M1, AP1M2, AP1S1, AP2A1,
AP2A2, AP2B1, AP2M1, AP2S1, AP3B1, AP3D1, AP3M1, AP3M2, AP3S2, AP4E1, AP5B1, AP5M1, AP5S1, APBB1, APBB2, APC, APEX1, APEX2, APH1A, API5, APLP2, APOBEC3C, APOBEC3F, APOL2, APOOL,
APP, APPL1, AQR, AR, ARAP2, ARAP3, ARCN1, ARF1, ARF3, ARF4, ARFGAP1, ARFGEF1, ARFGEF3, ARFIP2, ARG2, ARGLU1, ARHGAP1, ARHGAP11A, ARHGAP12, ARHGAP17, ARHGAP18, ARHGAP19, ARHGAP21, ARHGAP23, ARHGAP26,
ARHGAP28, ARHGAP29, ARHGAP32, ARHGAP33, ARHGAP35, ARHGAP39, ARHGAP5, ARHGDIA, ARHGEF1, ARHGEF10, ARHGEF12, ARHGEF17, ARHGEF26, ARHGEF39, ARHGEF7, ARID1A, ARID1B, ARID3A, ARID3B, ARID4B, ARID5B, ARIH2, ARK2C, ARK2N, ARL14EP,
ARL2BP, ARL6IP1, ARL6IP5, ARMC6, ARMCX2, ARNT, ARNT2, ARPC2, ARPC3, ARPC4, ARRB1, ARRB2, ARSA, ARSB, ARSJ, ASAP1, ASAP2, ASB1, ASB6, ASCC2, ASCC3, ASH1L, ASH2L, ASNS, ASPH,
ASPHD1, ASPM, ASPNAT, ASTE1, ASTN2, ASXL2, ATE1, ATF1, ATF2, ATF4, ATF6, ATF7IP, ATG12, ATG13, ATG14, ATG2A, ATG4B, ATG4D, ATG9A, ATIC, ATL2, ATMIN, ATN1, ATOSB, ATOX1,
ATP11A, ATP13A1, ATP13A2, ATP1A1, ATP1B3, ATP2A3, ATP2B1, ATP2B4, ATP2C1, ATP5F1A, ATP5F1B, ATP5MJ, ATP5MK, ATP6AP1, ATP6V0A1, ATP6V0A2, ATP6V1A, ATP6V1B2, ATP6V1C1, ATP6V1D, ATP6V1G1, ATP6V1H, ATP7A, ATP8B1, ATP8B2,
ATP9A, ATRAID, ATRN, ATRX, ATXN1, ATXN10, ATXN1L, ATXN2, ATXN7L1, ATXN7L3, AUP1, AURKA, AXIN1, AXIN2, B2M, B3GALT6, B3GAT3, B3GNT2, B4GALT1, B4GALT6, B4GAT1, BACE1, BACE2, BACH2, BAG4,
BAG5, BAG6, BAHCC1, BAHD1, BAIAP2, BANP, BAP1, BARD1, BAZ1B, BAZ2B, BBC3, BBS4, BBS7, BBX, BCAM, BCAP29, BCAR1, BCAR3, BCAS3, BCDIN3D, BCL10, BCL2, BCL2L1, BCL7B, BCL9,
BCL9L, BCLAF1, BCOR, BCORL1, BCR, BDH1, BDP1, BEGAIN, BEND4, BFAR, BHLHE40, BICD1, BICD2, BICRA, BICRAL, BKGD, BLM, BLOC1S1, BLOC1S4, BLOC1S5, BLTP1, BLVRA, BLVRB, BMF, BMP2,
BMP2K, BMP4, BMPR1A, BNIP3L, BOP1, BPNT2, BRAP, BRCA1, BRCA2, BRD1, BRD2, BRD3, BRD4, BRD7, BRD8, BRI3BP, BRK1, BRMS1L, BRPF1, BRPF3, BSDC1, BSN, BST2, BTAF1, BTBD10,
BTBD7, BTBD8, BTF3, BTG2, BTG3, BUB1B, BUD23, BZW2, C11orf24, C11orf68, C17orf58, C19orf25, C19orf47, C1orf159, C1orf198, C1orf21, C1QBP, C21orf91, C2CD3, C2orf68, C3orf52, C4orf46, C5orf15, C5orf24, C6orf120,
C6orf132, C6orf136, C8orf58, C8orf76, C9orf72, CA12, CABIN1, CABLES1, CABLES2, CACFD1, CACNA1E, CACNA1G, CACNA1H, CACNA2D2, CACNB2, CACTIN, CACUL1, CAD, CALCOCO2, CALHM2, CALM1, CALM2, CALM3, CALR, CALU,
CAMK1D, CAMSAP1, CAMSAP2, CAMSAP3, CAMTA1, CAMTA2, CAND1, CANT1, CANX, CAP1, CAP2, CAPG, CAPN1, CAPN15, CAPN2, CAPN5, CAPNS1, CAPRIN2, CAPZA1, CAPZB, CARF, CARNMT1, CARS1, CASC3, CASK,
CASKIN2, CASP3, CASP7, CASP8, CAST, CASTOR2, CASZ1, CAVIN1, CBFA2T2, CBFA2T3, CBL, CBLL1, CBX2, CBX4, CBX5, CBX6, CCAR2, CCDC117, CCDC120, CCDC186, CCDC28A, CCDC6, CCDC82, CCDC85C, CCDC86,
CCDC88A, CCDC93, CCDC97, CCNB1, CCNB2, CCND2, CCND3, CCNE2, CCNF, CCNH, CCNI, CCNK, CCNL1, CCNT1, CCNT2, CCNY, CCP110, CCSER1, CCT3, CCT6A, CCT8, CD151, CD164, CD276, CD2AP,
CD2BP2, CD4, CD44, CD46, CD47, CD59, CD63, CD68, CD81, CD83, CD9, CDAN1, CDC20, CDC23, CDC27, CDC34, CDC40, CDC42, CDC42BPA, CDC42BPG, CDC42SE1, CDC42SE2, CDC50A, CDC50B, CDC6,
CDCA2, CDCA4, CDCP1, CDH1, CDH3, CDH6, CDIP1, CDIPT, CDK13, CDK17, CDK18, CDK19, CDK2, CDK2AP1, CDK4, CDK5R1, CDKAL1, CDKL2, CDKL3, CDKN1A, CDKN2AIP, CDKN2C, CDS2, CDV3, CDYL,
CEBPG, CEBPZ, CECR2, CELF1, CELF2, CELSR1, CELSR2, CELSR3, CEMIP2, CENPE, CENPI, CENPK, CENPN, CENPO, CEP128, CEP164, CEP170B, CEP192, CEP20, CEP250, CEP295, CEP350, CEP44, CEP55, CEP85,
CEP85L, CERCAM, CERS2, CERS4, CERS6, CERT1, CFAP263, CFAP418, CFAP97, CFLAR, CGGBP1, CGN, CHAC1, CHAF1A, CHCHD1, CHCHD6, CHD2, CHD5, CHD6, CHD7, CHD8, CHD9, CHKA, CHLSN, CHM,
CHML, CHMP1B, CHMP2B, CHMP7, CHP1, CHPF, CHPT1, CHRAC1, CHRNB1, CHST12, CHST14, CHST15, CHST3, CHTF8, CHTOP, CIAO1, CIAO2A, CIAO2B, CILK1, CINP, CIP2A, CIPC, CISD2, CISD3, CISH,
CITED2, CIZ1, CKAP2, CKAP2L, CKB, CKS2, CLASP1, CLASP2, CLCN3, CLCN5, CLCN7, CLDN1, CLINT1, CLIP1, CLK1, CLK2, CLMN, CLN3, CLN8, CLOCK, CLPB, CLPTM1L, CLPX, CLSTN1, CLU,
CLUH, CMBL, CMSS1, CMTM6, CMTM7, CMTM8, CMYA5, CNBP, CNDP2, CNIH1, CNIH4, CNN2, CNN3, CNNM1, CNNM3, CNNM4, CNOT1, CNOT11, CNOT12, CNOT3, CNOT4, CNOT6, CNOT6L, CNOT7, CNOT9,
CNP, CNPPD1, CNST, CNTN1, CNTNAP1, COASY, COG4, COG8, COL18A1, COL1A1, COL3A1, COL4A2, COL6A1, COL6A2, COL6A3, COLGALT1, COMMD2, COPB2, COPG2, COPS2, COPS4, COPS6, COPS7A, COPZ1, COQ4,
COQ9, CORO1A, CORO1B, CORO1C, COX10, COX14, COX15, CPEB2, CPEB3, CPNE1, CPNE2, CPNE3, CPOX, CPSF2, CPSF6, CPSF7, CPT1A, CPT1C, CPT2, CRACD, CRAMP1, CRBN, CREB1, CREB3L1, CREB3L2,
CREBBP, CREBRF, CRIP2, CRISPLD2, CRKL, CRTC1, CRY1, CRY2, CRYBG1, CRYZ, CS, CSDE1, CSE1L, CSF1, CSGALNACT2, CSK, CSMD1, CSNK1A1, CSNK1E, CSNK1G1, CSNK2A1, CSNK2A2, CSNK2A3, CSRNP1, CSRNP2,
CSTF1, CSTF2, CSTPP1, CTBP1, CTCF, CTDSP2, CTDSPL2, CTHRC1, CTNNAL1, CTNNB1, CTNNBIP1, CTNNBL1, CTNND1, CTNS, CTPS1, CTPS2, CTSA, CTSB, CTSD, CTSF, CTSZ, CTTN, CTXN1, CUL1, CUL2,
CUL4B, CUL7, CWC15, CWC25, CWC27, CXCL16, CXXC1, CYB561, CYB5D1, CYB5R3, CYB5R4, CYBB, CYCS, CYFIP1, CYFIP2, CYLD, CYP26B1, CYP4F22, CYP51A1, CYRIB, CYTH1, CYTH3, DAAM1, DAB2IP, DAG1,
DAGLA, DAPK1, DAPK3, DARS1, DAXX, DBF4, DBN1, DBNDD2, DCAF1, DCAF15, DCAF16, DCAF7, DCAF8, DCAKD, DCC, DCK, DCLK2, DCLRE1B, DCP1A, DCP2, DCPH1, DCPS, DCTN1, DCTN2, DCTN4,
DCTN5, DCTPP1, DCUN1D2, DCUN1D3, DDB1, DDHD1, DDIT4, DDOST, DDR1, DDR2, DDX1, DDX17, DDX18, DDX21, DDX28, DDX3X, DDX41, DDX42, DDX49, DDX52, DDX54, DDX56, DDX6, DEDD, DEF6,
DEMA1, DENND11, DENND1A, DENND1B, DENND2B, DENND4A, DENND4C, DENND5A, DENND5B, DEPDC1, DESI2, DGAT1, DGAT2, DGCR2, DGCR8, DGKA, DGKD, DGKH, DHCR7, DHDDS, DHPS, DHRS11, DHRS7, DHRS7B, DHTKD1,
DHX30, DHX32, DHX38, DHX58, DHX9, DIAPH1, DIAPH2, DIDO1, DIP2A, DIP2C, DIPK1B, DIRAS1, DIS3, DIS3L, DIS3L2, DLG1, DLG4, DLG5, DLGAP1, DLGAP4, DLX1, DMAC2, DMAP1, DMD, DMTF1,
DMTN, DMWD, DMXL1, DMXL2, DNA2, DNAAF5, DNAH1, DNAH6, DNAJA1, DNAJA2, DNAJB1, DNAJB12, DNAJB14, DNAJB2, DNAJB6, DNAJB9, DNAJC10, DNAJC11, DNAJC13, DNAJC14, DNAJC16, DNAJC22, DNAJC27, DNAJC30, DNAJC5,
DNM1L, DNM2, DNMBP, DNMT1, DNMT3A, DNMT3B, DOCK1, DOCK11, DOCK3, DOCK6, DOK3, DOLK, DOP1A, DORIP1, DOT1L, DPAGT1, DPF1, DPH1, DPH3, DPM2, DPP3, DPP4, DPP8, DPP9, DPY19L1,
DPYSL2, DPYSL5, DR1, DSC2, DSEL, DSG2, DSTYK, DTL, DTX2, DUS1L, DUSP11, DUSP12, DUSP16, DUSP18, DUSP2, DUSP3, DUSP4, DUSP8, DUSP9, DVL1, DYNC1H1, DYNC1LI1, DYNC1LI2, DYNLL1, DYRK1A,
DYRK1B, E2F2, E2F3, E2F6, E2F7, E2F8, EAF1, EARS2, ECD, ECE1, ECHDC1, ECPAS, EDC3, EDC4, EDEM1, EDEM2, EDEM3, EDF1, EDIL3, EDN1, EEA1, EEF1A1, EEF1A2, EEF2K, EEF2KMT,
EEIG1, EFCAB14, EFHD2, EFNA3, EFNB1, EFNB2, EFTUD2, EGFR, EGLN2, EGR3, EHD1, EHF, EHMT1, EHMT2, EIF1, EIF1AD, EIF2A, EIF2AK3, EIF2AK4, EIF2B1, EIF2S1, EIF3A, EIF3H, EIF3L, EIF3M,
EIF4A3, EIF4G2, EIF4G3, EIF5, EIF5A2, EIF5B, ELAPOR1, ELAVL1, ELF1, ELF4, ELFN2, ELK1, ELK3, ELK4, ELL, ELL2, ELL3, ELMOD2, ELOA, ELOVL1, ELOVL5, ELOVL6, ELOVL7, ELP5, ELP6,
EMC1, EMC10, EMC2, EMC4, EMD, EME1, EML2, EML4, EML6, EMP1, EMP2, EMSY, ENO1, ENPP4, ENSG00000198211, ENSG00000241489, ENSG00000251357, ENSG00000254692, ENSG00000262660, ENSG00000284292, ENSG00000286268, ENTREP3, ENY2, EP300, EP400,
EPAS1, EPB41, EPB41L4A, EPC1, EPC2, EPG5, EPHA2, EPHB2, EPHB4, EPN1, EPN2, EPOR, EPPK1, EPRS1, EPS15L1, EPS8, EPS8L1, ERAL1, ERBB2, ERBB3, ERBIN, ERC1, ERCC3, EREG, ERF,
ERGIC2, ERGIC3, ERI3, ERLIN2, ERMARD, ERN1, ERP29, ERP44, ERVK3-1, ESD, ESPN, ESRP2, ESYT1, ESYT2, ETFB, ETFDH, ETNK1, ETNK2, ETS1, ETV3, ETV5, EXO1, EXOC1, EXOC7, EXOC8,
EXOSC10, EXOSC2, EXOSC9, EXPH5, EXT2, EXTL2, EXTL3, EYA3, EZH1, EZH2, F11R, F2RL1, FADS2, FADS3, FAF1, FAM107B, FAM114A1, FAM117B, FAM120B, FAM120C, FAM133B, FAM135A, FAM149B1, FAM168A, FAM168B,
FAM171A1, FAM171A2, FAM171B, FAM193A, FAM193B, FAM204A, FAM20B, FAM20C, FAM216A, FAM217B, FAM220A, FAM222B, FAM3C, FAM43A, FAM53B, FAM89B, FAM8A1, FANCA, FANCI, FAR1, FARP2, FARSB, FASN, FASTKD4, FASTKD5,
FAT1, FAXC, FBL, FBLN1, FBRS, FBXL12, FBXL16, FBXL17, FBXL18, FBXL19, FBXO22, FBXO25, FBXO28, FBXO30, FBXO31, FBXO38, FBXO42, FBXO45, FBXO8, FBXO9, FBXW2, FBXW5, FBXW8, FCF1, FCHSD1,
FCHSD2, FDFT1, FDPS, FDX1, FECH, FEM1B, FERRY3, FGFR1, FGFR3, FGFR4, FGFRL1, FH, FHDC1, FHIP1B, FHIP2B, FHOD1, FHOD3, FIGNL1, FITM2, FJX1, FKBP10, FKBP4, FKBP8, FKBP9, FKTN,
FLAD1, FLCN, FLNB, FLNC, FLOT1, FLRT3, FLVCR1, FMNL1, FMNL3, FNBP1, FNBP1L, FNBP4, FNDC3A, FNDC3B, FNDC7, FNIP2, FOS, FOSB, FOXA1, FOXJ2, FOXJ3, FOXL2, FOXM1, FOXN2, FOXN3,
FOXO1, FOXO3, FOXO4, FOXP1, FOXP2, FOXP4, FOXRED2, FREM2, FRMD6, FRS2, FRY, FRYL, FSCN1, FSTL5, FTO, FTSJ1, FTSJ3, FUBP3, FURIN, FUS, FUT1, FXR1, FZD1, FZD10, FZD2,
FZD3, FZD5, FZD7, FZD8, FZR1, G2E3, G3BP1, G3BP2, G6PC3, G6PD, GAA, GABARAP, GABARAPL1, GABPA, GABPB1, GABPB2, GALC, GALNT12, GALNT18, GALNT2, GALNT3, GALNT5, GALNT6, GANAB, GAPVD1,
GAS6, GASK1B, GATA2, GATA3, GATA6, GATAD2A, GATAD2B, GATC, GBA1, GBA2, GBF1, GCLM, GDAP2, GDE1, GDF11, GDI1, GEMIN4, GEN1, GFER, GFI1, GFM1, GFM2, GFOD1, GFOD2, GFPT1,
GFUS, GGA3, GID4, GIGYF1, GIGYF2, GINM1, GINS1, GIPC1, GIT1, GJA1, GJB3, GJC1, GK5, GLB1, GLB1L2, GLCCI1, GLE1, GLG1, GLI2, GLIS3, GLMN, GLMP, GLS, GLT8D1, GLYR1,
GMCL1, GMEB1, GMEB2, GMIP, GMNN, GMPPA, GMPPB, GMPR2, GMPS, GNA11, GNA13, GNAL, GNAO1, GNAQ, GNAS, GNB1, GNB2, GNB4, GNG12, GNL1, GNPNAT1, GNPTAB, GNS, GOLGA3, GOLGA4,
GOLM2, GOLPH3, GON4L, GOPC, GOSR2, GOT1, GPAT3, GPAT4, GPATCH11, GPATCH2L, GPCPD1, GPD1L, GPD2, GPHN, GPR107, GPR108, GPR137B, GPR150, GPR157, GPR161, GPR17, GPR179, GPR180, GPR3, GPR83,
GPRC5A, GPRC5B, GPRIN3, GPT2, GPX3, GPX4, GRAMD1A, GRAMD1B, GRAMD2B, GRB2, GREB1L, GRHL2, GRHPR, GRIA4, GRIN2B, GRIN2D, GRK2, GRK3, GRPEL2, GRSF1, GSDME, GSE1, GSK3B, GSPT1, GSS,
GSTM3, GSTP1, GTF2A1, GTF2A2, GTF2B, GTF2E1, GTF2H1, GTF2I, GTF3C1, GTF3C2, GTF3C4, GTF3C6, GTPBP1, GTPBP4, GUCY1A1, GUSB, GXYLT1, GYG1, GYS1, H1-0, H2AC21, H2AJ, H2AX, H2AZ2, H2BC21,
H2BC8, H4C11, H4C14, H4C4, H6PD, HACD2, HACD3, HADHA, HAPSTR1, HARS1, HAS2, HAUS2, HBEGF, HBP1, HCFC2, HCN3, HDAC3, HDAC4, HDAC5, HDAC6, HDGFL3, HDLBP, HEATR5A, HEATR5B, HEATR6,
HECTD3, HECTD4, HECW2, HEG1, HELB, HELLS, HELZ, HELZ2, HERC1, HERPUD1, HERPUD2, HEXA, HGH1, HGSNAT, HIBADH, HIC2, HID1, HIPK1, HIPK3, HIRA, HIVEP2, HIVEP3, HK1, HK2, HLA-B,
HLA-DPA1, HLA-DRA, HLA-E, HLCS, HLTF, HMGA1, HMGB1, HMGCS1, HMGXB3, HNRNPA1, HNRNPA2B1, HNRNPC, HNRNPD, HNRNPDL, HNRNPF, HNRNPH2, HNRNPK, HNRNPL, HNRNPUL1, HOMER1, HOXA3, HOXB9, HOXC5, HOXC8, HP1BP3,
HPCAL1, HR, HS2ST1, HS3ST1, HS3ST3B1, HSD17B10, HSDL1, HSF2, HSF4, HSP90AA1, HSP90AB1, HSP90B1, HSPA13, HSPA4, HSPB7, HSPD1, HSPG2, HTATIP2, HTR3B, HTR7, HTT, HUS1, HUWE1, HYAL2, HYCC2,
HYOU1, IARS1, IARS2, IBA57, IBTK, ICAM1, ICAM5, ICE1, ICE2, ID1, IDS, IER2, IER3, IER3IP1, IER5, IFFO2, IFI44L, IFITM10, IFNGR1, IFRD1, IFRD2, IFT57, IGBP1, IGDCC3, IGDCC4,
IGF1R, IGF2BP2, IGF2BP3, IGSF3, IGSF9, IGSF9B, IK, IKZF2, IKZF4, IKZF5, IL17RA, IL6R, IL6ST, ILDR1, ILF2, ILF3, ILK, ILRUN, IMMT, IMP4, INAFM1, INF2, ING3, INO80B, INO80D,
INPP4A, INPP5A, INPP5E, INPP5K, INSR, INTS4, INTS5, INTS6, INTS6L, INTS7, INTS8, INTS9, INTU, IP6K1, IPO11, IPO5, IPO8, IQCC, IQGAP1, IQGAP3, IQSEC2, IREB2, IRF2, IRF2BP1, IRF2BP2,
IRF3, IRF9, ISG20L2, ISOC2, IST1, ISY1, ITCH, ITGA5, ITGAV, ITGB3, ITGB8, ITM2B, ITM2C, ITPKC, ITPR1, ITPR3, ITPRID2, ITPRIP, ITSN1, ITSN2, JADE2, JAG1, JAK1, JAK2, JARID2,
JKAMP, JMJD6, JMY, JPH1, JUND, JUP, KANK1, KANSL1, KANSL1L, KANSL2, KANSL3, KARS1, KAT2A, KAT5, KAT6A, KAT6B, KAT7, KAT8, KATNAL1, KATNBL1, KAZN, KBTBD2, KBTBD4, KBTBD6, KBTBD7,
KBTBD8, KCNG1, KCNH3, KCNK1, KCNK6, KCNN2, KCNN4, KCNQ2, KCNQ3, KCTD1, KCTD12, KCTD13, KCTD17, KCTD20, KCTD21, KCTD5, KDF1, KDM2B, KDM3A, KDM3B, KDM4A, KDM4B, KDM5A, KDM5B, KDM6B,
KDSR, KGD4, KHNYN, KIAA0232, KIAA0513, KIAA0586, KIAA1217, KIAA1671, KIAA2013, KIF11, KIF14, KIF1B, KIF1C, KIF20A, KIF20B, KIF21B, KIF23, KIF2A, KIF3A, KIF3B, KIF3C, KIF5B, KIF5C, KIFBP, KLF11,
KLF12, KLF16, KLF3, KLF4, KLF7, KLF8, KLHDC10, KLHDC3, KLHDC8B, KLHL11, KLHL15, KLHL18, KLHL20, KLHL21, KLHL24, KLHL3, KLHL36, KLHL42, KLHL5, KLHL8, KMT5A, KMT5B, KMT5C, KNL1, KNSTRN,
KNTC1, KPNA1, KPNA3, KPNA4, KPNA5, KPNB1, KRAS, KRCC1, KREMEN1, KRT19, KRT7, KRT8, KSR2, KXD1, KYAT1, L1CAM, LAMA3, LAMA5, LAMB1, LAMB2, LAMB3, LAMC1, LAMC2, LAMC3, LAMTOR1,
LARGE2, LARP1, LARP4, LARP4B, LARS1, LASP1, LATS1, LATS2, LBR, LCA5L, LCLAT1, LCMT2, LCOR, LDAH, LDLRAD3, LDLRAP1, LEMD3, LENG8, LETM1, LGALS3, LGMN, LGR4, LHFPL2, LIFR, LIG3,
LIG4, LIMCH1, LIMK2, LIN28B, LIN52, LIN7C, LINGO3, LIPH, LIX1L, LLGL2, LLPH, LMBR1, LMBRD1, LMNA, LMNB1, LMNB2, LMO4, LMTK2, LMX1B, LNPEP, LNPK, LNX2, LOC112694756, LOC128125816, LOC128125822,
LONP2, LONRF2, LOXL2, LPAR1, LPAR2, LPCAT1, LPCAT4, LPP, LRATD2, LRCH3, LRFN3, LRFN4, LRIG1, LRIG2, LRIG3, LRP1, LRP10, LRP11, LRP5, LRP6, LRP8, LRPAP1, LRPPRC, LRRC1, LRRC14,
LRRC17, LRRC20, LRRC23, LRRC28, LRRC41, LRRC42, LRRC47, LRRC57, LRRC58, LRRC59, LRRC8B, LRRC8D, LRRC8E, LRRN2, LSG1, LSM11, LSM14A, LSM8, LTA4H, LTAP1, LTBP3, LTBP4, LTN1, LUC7L, LUC7L2,
LUZP1, LY6G5B, LYPD3, LYRM4, LYRM7, LYSMD1, LYSMD3, LYST, MACF1, MACIR, MADD, MAF1, MAFB, MAFF, MAFG, MAGEA4, MAGED1, MAK16, MALSU1, MAML2, MAMLD1, MAN1A2, MAN1B1, MAN2A2, MAN2B1,
MAN2B2, MANBA, MANBAL, MANEA, MANEAL, MANSC1, MAP1A, MAP1B, MAP2, MAP3K11, MAP3K13, MAP3K2, MAP3K20, MAP3K21, MAP3K3, MAP3K5, MAP3K6, MAP3K7, MAP4, MAP7D1, MAPK10, MAPK13, MAPK14, MAPK1IP1L, MAPK3,
MAPK6, MAPK7, MAPK8, MAPK8IP2, MAPK8IP3, MAPK9, MAPKAP1, MAPKBP1, MAPRE2, MARCHF6, MARCHF7, MARCHF9, MARCKS, MARF1, MARK3, MARK4, MARS2, MARVELD1, MARVELD2, MAST3, MAST4, MASTL, MAT2A, MATCAP1, MAVS,
MAZ, MB21D2, MBD1, MBD3, MBD4, MBD5, MBNL2, MBNL3, MBP, MBTPS1, MCC, MCFD2, MCL1, MCM10, MCM2, MCM3, MCM6, MCMBP, MCU, MCUR1, MDC1, MDM4, MDN1, MEAF6, MED1,
MED12L, MED13, MED13L, MED15, MED16, MED18, MED19, MED20, MED23, MED24, MED25, MED26, MED28, MED29, MED9, MEF2A, MEF2C, MEF2D, MEIS2, MEIS3, MELTF, MEMO1, MEN1, MEPCE, MESD,
MET, METAP1, METTL14, METTL5, METTL6, MEX3B, MEX3C, MEX3D, MFAP1, MFF, MFGE8, MFN1, MFN2, MFSD11, MFSD12, MFSD2A, MFSD8, MGA, MGAT1, MGAT2, MGAT5, MGAT5B, MGME1, MGRN1, MICAL1,
MICAL2, MICAL3, MICB, MICU2, MID1, MIDEAS, MIEF1, MIER3, MIF4GD, MIGA1, MIMS1, MINDY2, MINK1, MIS18BP1, MITD1, MITF, MKKS, MKLN1, MKRN1, MLEC, MLF2, MLH1, MLLT1, MLLT10, MLLT3,
MLLT6, MMACHC, MMADHC, MMGT1, MMP14, MMP15, MMS22L, MMUT, MN1, MOAP1, MOB1A, MOB3A, MOB3B, MOB3C, MOB4, MOCS2, MOGS, MON1B, MON2, MORC4, MORF4L1, MORF4L2, MOSMO, MOSPD1, MOSPD2,
MOSPD3, MPI, MPP2, MPPE1, MPRIP, MPZL1, MPZL3, MRFAP1L1, MRGBP, MRI1, MRM1, MRPL16, MRPL2, MRPL23, MRPL30, MRPL34, MRPL36, MRPL38, MRPL4, MRPL41, MRPL51, MRPS16, MRPS30, MRPS35, MRTFB,
MSANTD3-TMEFF1, MSANTD4, MSANTD7, MSH6, MSI2, MSL1, MSL2, MSMO1, MST1R, MSX2, MTA2, MTAP, MTCH1, MTCL2, MTF1, MTF2, MTG2, MTHFD1L, MTMR11, MTMR12, MTMR2, MTMR3, MTMR4, MTMR6, MTMR9,
MTOR, MTR, MTREX, MTRFR, MTRR, MTSS2, MTUS1, MTX2, MTX3, MUC1, MUC13, MUC5AC, MUC5B, MVD, MVK, MXD1, MXI1, MYADM, MYBL2, MYCBP, MYD88, MYH9, MYNN, MYO10, MYO19,
MYO1B, MYO1C, MYO1D, MYO1F, MYO5A, MYO5B, MYO6, MYO9A, MYO9B, MYOF, N4BP2L1, N4BP2L2, N4BP3, NAA15, NAA25, NAA30, NAA60, NAB1, NACC1, NACC2, NAF1, NAGA, NAGLU, NAGPA, NALF2,
NANP, NAP1L4, NAPA, NAPB, NARS2, NAT10, NAV1, NAV3, NAXE, NBEAL2, NBN, NBPF1, NBR1, NCAPD3, NCAPG, NCAPH2, NCBP3, NCDN, NCK2, NCKAP1, NCKAP5, NCKAP5L, NCKIPSD, NCLN, NCOA1,
NCOA2, NCOA3, NCOA6, NCOA7, NCOR1, NCOR2, NCS1, NDFIP1, NDRG1, NDRG3, NDST1, NDUFA10, NDUFA3, NDUFB10, NDUFB11, NDUFB7, NDUFB9, NDUFS1, NDUFS5, NDUFV1, NDUFV2, NECTIN1, NECTIN2, NECTIN4, NEDD1,
NEDD4L, NEK7, NEK9, NEMP1, NES, NETO2, NEURL1, NEURL1B, NEURL4, NF2, NFATC2, NFATC3, NFE2L1, NFE2L2, NFE2L3, NFIB, NFIC, NFIX, NFKBIB, NFS1, NFYA, NFYB, NGDN, NGF, NGFR,
NHLRC2, NHLRC3, NHSL1, NHSL3, NIBAN1, NIF3L1, NIFK, NIN, NIPA1, NIPA2, NIPAL3, NIPBL, NIPSNAP1, NISCH, NKAP, NKAPD1, NKRF, NKTR, NLE1, NLGN1, NLGN2, NLK, NLN, NLRC5, NLRP2,
NOAZFP, NOC2L, NOC4L, NOCT, NOL6, NOL9, NOM1, NOMO3, NONO, NOP2, NOP56, NOP9, NOTCH2, NOTCH3, NPAS2, NPC2, NPDC1, NPEPL1, NPEPPS, NPNT, NPTN, NPTX2, NR1D2, NR2C2, NR2F1,
NR2F6, NR3C1, NR4A1, NR4A2, NR5A2, NRARP, NRBF2, NRBP1, NRBP2, NRF1, NRIP1, NRM, NRP1, NRP2, NRTN, NRXN1, NRXN3, NSD1, NSD2, NSD3, NSF, NSFL1C, NSMAF, NSMCE2, NSMF,
NSUN3, NSUN4, NT5C2, NT5C3B, NT5DC3, NTN1, NTPCR, NUB1, NUBP1, NUCB1, NUDCD3, NUDT16, NUDT16L1, NUDT19, NUDT3, NUDT5, NUMA1, NUMB, NUMBL, NUP155, NUP160, NUP205, NUP210, NUP43, NUP50,
NUP54, NUP58, NUP62, NUP98, NUSAP1, NXF1, NXPH4, NYNRIN, OAS1, OAS2, OAZ2, OBI1, OBSCN, OCRL, ODR4, OGA, OGDH, OGFOD1, OGT, OLA1, OLR1, ONECUT2, OPA1, OPLAH, OPTN,
ORAI2, ORC1, ORC2, ORC3, ORC6, ORMDL2, OS9, OSBP, OSBPL11, OSBPL3, OSBPL8, OSER1, OSR2, OST4, OSTM1, OTUB1, OTUD5, OTUD6B, OTUD7B, OTULIN, OXR1, OXSR1, P2RX4, P2RX5, P2RY6,
P3H4, P4HA1, P4HB, PA2G4, PABIR1, PABPC3, PABPN1, PACC1, PACS2, PACSIN1, PACSIN2, PAFAH2, PAG1, PAIP2B, PAK1, PAK2, PAK4, PALLD, PALM, PALM2AKAP2, PALM3, PAM, PAN2, PAN3, PANK2,
PAPOLA, PAPOLG, PAPSS2, PAQR3, PAQR7, PARM1, PARN, PARP12, PARP14, PARP6, PARP8, PARP9, PARPBP, PARS2, PARVB, PATZ1, PAX2, PBX1, PBX2, PCBP1, PCBP2, PCDH12, PCDH7, PCDHA4, PCDHGA10,
PCDHGA12, PCGF1, PCGF2, PCGF3, PCIF1, PCLO, PCM1, PCNA, PCNX1, PCNX3, PCSK7, PCSK9, PCTP, PCYOX1, PCYT1A, PDAP1, PDCD4, PDCD6IP, PDE3A, PDE3B, PDE4A, PDE4B, PDE5A, PDGFB, PDHA1,
PDHX, PDIA4, PDK1, PDK2, PDLIM1, PDLIM7, PDPR, PDXK, PDZD2, PDZD8, PEA15, PEDS1, PELI1, PEMT, PEPD, PER1, PER2, PERP, PES1, PET100, PEX1, PEX12, PEX13, PEX19, PEX26,
PEX5, PFAS, PFKFB2, PFKFB4, PFKL, PFKM, PFKP, PGAM5, PGAP1, PGAP2, PGAP3, PGAP4, PGAP6, PGF, PGGT1B, PGK1, PGM1, PGM2L1, PGM3, PGRMC1, PGS1, PHACTR2, PHACTR4, PHAF1, PHB1,
PHB2, PHC2, PHF1, PHF10, PHF12, PHF13, PHF14, PHF19, PHF2, PHF20, PHF20L1, PHF21A, PHF23, PHF6, PHIP, PHKA2, PHKB, PHKG2, PHLDA1, PHLDA3, PHLDB1, PHLDB2, PHLPP1, PHLPP2, PHRF1,
PHTF2, PI4K2A, PI4KB, PIAS1, PIAS2, PIAS3, PIAS4, PIEZO1, PIEZO2, PIGBOS1, PIGM, PIGN, PIGP, PIGQ, PIGS, PIGT, PIGU, PIK3AP1, PIK3C2B, PIK3C3, PIKFYVE, PIM3, PIN1, PINK1, PIP4K2B,
PIP4K2C, PIP4P2, PIP5K1A, PITPNC1, PITPNM2, PITPNM3, PITRM1, PJA2, PKD1, PKDCC, PKIA, PKMYT1, PKN2, PKP1, PKP4, PLA2G15, PLA2G4A, PLA2G6, PLAG1, PLAGL1, PLAGL2, PLAU, PLAUR, PLBD2, PLCB1,
PLCB2, PLCB3, PLCD3, PLCXD1, PLD2, PLD3, PLEKHA1, PLEKHA2, PLEKHA6, PLEKHA8, PLEKHB2, PLEKHF2, PLEKHG2, PLEKHG3, PLEKHG5, PLEKHG6, PLEKHM2, PLEKHO1, PLK4, PLOD1, PLOD2, PLOD3, PLP2, PLPPR2, PLSCR1,
PLSCR3, PLXNA1, PLXNB2, PM20D2, PMEPA1, PML, PNN, PNP, PNPLA6, PNRC2, POC1B-GALNT4, POC5, PODXL, POFUT1, POFUT3, POGK, POGLUT3, POGZ, POLD1, POLD2, POLE2, POLE3, POLG, POLQ, POLR1A,
POLR1E, POLR1F, POLR2B, POLR2C, POLR2D, POLR3A, POLR3D, POLR3F, POLR3G, POLRMT, POM121, POM121C, POMGNT1, POMGNT2, POMK, POMT1, PON2, POP5, POP7, POSTN, PPAN-P2RY11, PPARD, PPARGC1B, PPFIA3, PPFIBP1,
PPHLN1, PPIF, PPM1A, PPM1D, PPM1G, PPM1K, PPP1CB, PPP1R11, PPP1R12B, PPP1R13B, PPP1R13L, PPP1R14B, PPP1R15A, PPP1R18, PPP1R2, PPP1R37, PPP1R7, PPP1R8, PPP1R9A, PPP1R9B, PPP2CA, PPP2R1A, PPP2R2A, PPP2R2C, PPP2R5C,
PPP2R5D, PPP4C, PPP4R3A, PPP4R3B, PPP6R1, PPP6R3, PPRC1, PPT2, PPTC7, PRAG1, PRC1, PRCP, PRDM1, PRDM15, PRDM2, PRDX6, PREB, PRELID3B, PREP, PREPL, PRG4, PRICKLE3, PRKAA2, PRKACA, PRKACB,
PRKAG1, PRKAR2A, PRKAR2B, PRKCA, PRKCE, PRKCI, PRKCSH, PRKD3, PRKDC, PRMT1, PRMT2IP, PRMT3, PRMT5, PRMT6, PRNP, PROCR, PROM2, PROSER2, PROSER3, PRP4K, PRPF19, PRPF3, PRPF31, PRPF39, PRPF4,
PRPF40A, PRPF6, PRPS1, PRPSAP1, PRPSAP2, PRR11, PRR13, PRR14L, PRR36, PRR5-ARHGAP8, PRRC1, PRRC2A, PRRC2C, PRRG1, PRRG4, PRSS22, PRSS8, PRTG, PRUNE1, PRXL2C, PSD3, PSEN1, PSKH1, PSMA2, PSMB3,
PSMC2, PSMC3, PSMD10, PSMD12, PSMD2, PSMD3, PSMD7, PSME3, PSME4, PSMF1, PSRC1, PTAR1, PTBP1, PTBP2, PTBP3, PTCD3, PTDSS1, PTDSS2, PTEN, PTGR2, PTGS2, PTHLH, PTK2, PTK2B, PTK7,
PTP4A2, PTPN1, PTPN11, PTPN12, PTPN14, PTPN18, PTPN21, PTPN23, PTPN3, PTPN9, PTPRF, PTPRG, PTPRJ, PTPRM, PTPRU, PTTG1, PUF60, PUM2, PURB, PUS1, PVR, PWP2, PXDN, PXK, PYCR3,
PYGO2, QRICH1, QSOX1, R3HDM1, R3HDM2, R3HDM4, RAB10, RAB11FIP2, RAB11FIP4, RAB12, RAB13, RAB21, RAB22A, RAB29, RAB2B, RAB30, RAB31, RAB36, RAB3A, RAB3B, RAB3IP, RAB40C, RAB4A, RAB5B, RAB5IF,
RAB7A, RAB8B, RABAC1, RABEP1, RABGEF1, RABGGTB, RABL6, RAC3, RAD1, RAD17, RAD21, RAD23A, RAD50, RAD51C, RAD54B, RAD54L2, RAI1, RAI14, RALB, RALBP1, RALGAPB, RALGDS, RALGPS2, RALY, RAMAC,
RANBP10, RANBP2, RANGAP1, RAP1GAP, RAP1GAP2, RAP2B, RAPGEF1, RAPGEF6, RARA, RARG, RASA1, RASL10B, RASSF3, RAVER1, RB1CC1, RBAK, RBBP4, RBBP6, RBFOX2, RBL1, RBM10, RBM12, RBM12B, RBM14, RBM15,
RBM15B, RBM22, RBM23, RBM24, RBM25, RBM26, RBM27, RBM28, RBM3, RBM38, RBM4, RBM47, RBPJ, RBSN, RC3H1, RCAN3, RCC1, RCHY1, RCN2, RDH10, RDH11, RDX, RECK, RECQL4, REEP3
